microRNA: hsa-miR-346
Species: Homo sapiens
Database: DIANA-TarBase v9

Targets supported by CLASH (3):
DCAF11, USP22, ZCCHC24

Targets supported by Chimeric fragments (2):
- PNRC1 (proline rich nuclear receptor coactivator 1)
- PPIL1 (peptidylprolyl isomerase like 1)

Targets supported by HITS-CLIP (100):
KIAA0319, C3, SERPINB6, DDR1, GRM7, ZNF664, FSD1, PCNX1, SCFD2, MRTFB, GTF2B, EIF2AK4, BCL6, ASH1L, SHOC2, CSMD2, CRIM1, PTPRF, SIAE, TAGLN2, SKIL, ATP8A2, BLTP1, HDAC9, AAK1,
ARL6IP4, OLFML2B, MLLT10, DDX3Y, FAM193B, ENSG00000284820, ENSG00000285827, RNF130, RPL14, ZDHHC13, SPIN1, CCSAP, PNMA2, NF1, AFF1, RBM33, CEP290, ANP32A, TRIP12, SH3RF1, HMCN1, DST, SNX30, MED14, SPTAN1,
CRTC1, MACF1, KLHL22, ENSG00000285708, GGNBP2, RUBCN, GOLGA2, SPRYD4, ATG9A, KHDRBS3, ADIPOR2, MTPN, NUP85, SRPRA, ROCK1, ALDH4A1, AK5, CCT7, PFKP, EGLN2, GRB10, GOLM2, AP2B1, MICAL3, NDUFA8,
SLC25A36, TANC2, KLHL2, LUZP1, KMT2A, KPNA6, PEX19, RAB4B-EGLN2, FAP, MEMO1, SBDS, CLK1, USP9X, CUL1, EIF3L, POLR3C, MMP24, TAF3, POGK, CCNT2, MAP3K4, ABCE1, NLGN3, FOXP1, ALDH6A1

Targets supported by PAR-CLIP (24):
ACTB, ATP2A2, BUB1, CCDC71L, CDK2AP2, CSNK2A3, ERGIC2, ESCO1, KIF5B, KLF3, LOC128125822, NIPBL, ORC4, PLRG1, POU2F1, PPP3R1, PRPS1L1, PSMC4, RBMX, SF3B3, UNG, VRK2, YOD1, ZNF28
